# Limb-Mammary Syndrome

Organism: Homo sapiens
Source: Harmonizome dataset DisGeNET Gene-Disease Associations
Set type: disease
Association: gene-disease associations curated from genetic association studies
Measurement: genetic association by data aggregation from genome-wide association and other genetic association studies

Genes (109):
PEG10, CD34, RPE65, H4C11, MYC, ELN, KRAS, IFNG, ACTG2, TIMM8A, NOTCH3, DES, CALD1, ESR1, MDM2, CFL2, H4C12, EZH2, BCL6, AKT1, H4C15, H4C4, FABP3, CARD14, SMTN,
TYRO3, CSF1, FZD6, SMUG1, TP53BP1, CCND2, H4C3, CD274, PIK3CA, H4C6, COMT, RPP14, GAS6, PTDSS1, H4C2, HDAC9, GADL1, MYOCD, LAMTOR2, TP53, SUB1, SRF, MKI67, DAP, JAK1,
MIB1, VCAN, SLC12A3, MED12, TP63, S100A9, STAT1, H4C16, SPINT2, PGR, CSF3, MYLK, H4C1, H4C13, PSME1, H4C5, ANO1, DLX3, NAA10, UVRAG, SLMAP, LDHA, ABL1, STAT3, PSMB9,
ACTB, SF3B6, TOP2A, CDKN2A, SPINT1, PIK3CG, KIT, OSTN, CASQ2, H4C8, SRC, AZIN2, RB1, H4C9, ALDH1A1, PIK3CB, TUBB3, CTNNB1, PTK2, MVP, DMD, CDK2AP2, MAP2K7, H4C14, PCNA,
AXL, CDSN, PLAGL1, HHAT, HRAS, PIK3CD, ROR2, PTEN, CKAP4

Link: https://www.disgenet.org/browser/0/1/0/C1863753
